# HEY2 (hes related family bHLH transcription factor with YRPW motif 2)

Organism: Homo sapiens
Source: ChEA3, GTEx co-expression library
Content: the 300 genes whose expression follows the factor's most closely across GTEx samples

Co-expressed genes (300):
MCAM, FHL5, LINC00310, NTF3, HCCAT5, WTIP, TBXA2R, RNF180, FOXC1, PRKG1, CPED1, FOXC2, TBX18, ACTA2, RGS5, NTRK3, COL14A1, RASL12, TRABD2B, LINC02523, CSRP2, DSTN, JAK2, RCAN2, GPR20,
SMIM10, ZFHX3, HTR1B, SUSD5, LETR1, ADIRF, FGF13-AS1, KLHL26, SORBS2, KCNA5, GGTA1P, FOXS1, COL18A1, PPP1R14A, SLX9, LDLRAD2, TAGLN, FLNA, MUSTN1, LINC01600, FBLIM1, CRLF1, AMIGO2, TMEM181, RERGL,
FRY, TMEM47, C1QTNF2, ZNF362, P2RX1, LINC02398, LINC01139, CCDC3, ENOX2, CHSY3, PRDM16, NOTCH3, TASP1, ID2, ESD, DACT3, CSPG4, CAVIN3, EFHD1, HAUS7, LINC00670, UBA2, C12orf75, PLN, CNTN4,
HES4, MSC-AS1, LTBP1, LINC01611, HOTAIR, PLS3, CASC18, LINC02544, IGFBPL1, C1orf54, LINC01592, PRDM6, PDE3A, C1QTNF7, SSR4P1, TPM2, NXPH3, FOXL1, C11orf96, IGFBP7, SMAD7, ACAN, SBDS, PABIR1, ADRA2C,
SPEG, TNS1, KCNAB1, CDH13, ROR1, USP35, MSRB3, PMEPA1, PCDHB6, FRZB, ACTA2-AS1, MAP7D3, ROCK1, SLC25A34-AS1, PCDHB7, HRCT1, ARHGEF17, CALHM5, CDH6, ECM2, RASSF3, LDOC1, CRIP1, MFGE8, HDX,
SACS-AS1, MRAP2, ARHGEF39, CLIC4, FRK, PCDHB9, CHURC1, FMOD, FCHSD2, COL8A2, MN1, MEF2D, ZBTB10, SSPN, MBNL1, KLF12, NOX4, MYO1D, LMOD1, SDK1, JAG1, RRAS, GPR63, GJA4, PCDHB8,
RSU1, STK38L, CNNM2, ACTN4, KCNAB1-AS2, CRTC3, CCDC107, SH3RF3, KIF13A, SGCD, PCDHB11, MYL9, HACD1, RAB21, LINC00689, ANTXR1, NBEAL1, SBDSP1, CCN5, AEBP2, LINC01933, HEYL, OCA2, PTK2, STIMATE,
ITGA8, TINAGL1, ASPN, PXDC1, DUSP19, NXNL2, TWSG1, RTL8B, SH3BGRL, YPEL2, KCTD10, IRAG1, MMGT1, TMTC1, TBX2-AS1, SGCA, ZNF704, LOXL1-AS1, PRELP, KANK1, MBNL1-AS1, TLN1, FTX, BCOR, SIVA1,
SETMAR, UFSP2, ADARB1, COL8A1, MYO3A, ENAH, CZIB, TAF5L, MOB2, RPS6KA6, MYCBP2-AS1, ATP10A, CRIP2, SOST, PCGF5, FILIP1L, GPC6, METTL24, ALDH1B1, BCAM, WWP2, PLEKHG3, CRISPLD1, NEK7, FBXL3,
LINC01352, PCDHB10, LIFR-AS1, JAM3, OSTM1, IMMP2L, FBXL22, CD151, LINC01278, SATL1, HCFC1R1, PDLIM5, KIAA1671, PCSK7, PLS3-AS1, ST7, TSTD3P, FOXD2-AS1, OLFML2B, KANSL1L, UBE2E2, METTL5, NKD1, VAMP4, CYB5R3,
ENDOD1, CRIM1, RHOQ, PITPNB, BMPR1A, TMEM38B, ID2-AS1, UGGT2, PTGIS, SGIP1, HLX-AS1, PGF, PIGK, ITGA7, CTF1, SETBP1, MED27, CCDC102A, AKT3, TOB2, SYNPO, TMEM242, RSF1, INAFM2, CRYZL1,
AKAP6, OGN, SPOPL, CASP12, SEPTIN7P2, OXCT1-AS1, PCDHB12, RHOB, LPP, ZNF34, PDE5A, INPP5A, ADAMTSL3, HS6ST3, ZNF774, POLR2M, EOGT, SUN2, MANEA-DT, PCDHB17P, RUSC2, OR51E1, SORT1, MPDZ, RASAL2
